microRNA set: postsynaptic specialization (GO:0099572)
Species: Homo sapiens
Database: miEAA, GO Annotations indirect mature

microRNAs (85):
hsa-let-7b-5p, hsa-miR-1228-5p, hsa-miR-125b-2-3p, hsa-miR-1275, hsa-miR-149-3p, hsa-miR-15a-5p, hsa-miR-15b-5p, hsa-miR-16-5p, hsa-miR-185-5p, hsa-miR-1910-3p, hsa-miR-195-5p, hsa-miR-20a-3p, hsa-miR-223-5p, hsa-miR-2276-3p, hsa-miR-26b-5p, hsa-miR-297, hsa-miR-3177-5p, hsa-miR-3191-3p, hsa-miR-3714, hsa-miR-375-3p, hsa-miR-377-5p, hsa-miR-3909, hsa-miR-424-5p, hsa-miR-4289, hsa-miR-4306,
hsa-miR-4447, hsa-miR-4457, hsa-miR-4472, hsa-miR-4477a, hsa-miR-4524a-5p, hsa-miR-4524b-5p, hsa-miR-4525, hsa-miR-4635, hsa-miR-4644, hsa-miR-4651, hsa-miR-4665-5p, hsa-miR-4694-3p, hsa-miR-4696, hsa-miR-4698, hsa-miR-4711-3p, hsa-miR-4722-5p, hsa-miR-4723-5p, hsa-miR-4728-5p, hsa-miR-4764-5p, hsa-miR-4768-3p, hsa-miR-486-3p, hsa-miR-496, hsa-miR-497-5p, hsa-miR-5010-5p, hsa-miR-503-5p,
hsa-miR-511-3p, hsa-miR-513b-5p, hsa-miR-526b-5p, hsa-miR-544a, hsa-miR-567, hsa-miR-5681b, hsa-miR-5698, hsa-miR-574-5p, hsa-miR-578, hsa-miR-608, hsa-miR-616-3p, hsa-miR-625-5p, hsa-miR-627-3p, hsa-miR-646, hsa-miR-6503-3p, hsa-miR-6511a-5p, hsa-miR-6721-5p, hsa-miR-6738-3p, hsa-miR-6750-3p, hsa-miR-6756-5p, hsa-miR-6766-5p, hsa-miR-6770-5p, hsa-miR-6785-5p, hsa-miR-6795-5p, hsa-miR-6817-3p,
hsa-miR-6825-5p, hsa-miR-6838-5p, hsa-miR-6867-5p, hsa-miR-6870-5p, hsa-miR-6873-3p, hsa-miR-6883-5p, hsa-miR-6887-5p, hsa-miR-7110-3p, hsa-miR-7111-5p, hsa-miR-92a-2-5p
